Organism: Homo sapiens
Source: Enrichr library Rummagene transcription factors
Set type: gene sets mined from supplementary tables of open-access papers
Resource: https://rummagene.com/

Genes (114):
ANAPC4, ANKRD37, APBB2, ARF5, ARHGEF11, ARHGEF16, ARID4B, ARNT, ARPC4, BMPER, BUD31, CBR4, CDKL2, CISD2, CNKSR1, DLGAP3, DRAXIN, ECT2, EEIG2, EIF2D, EIF4G3, EZH2, FAM133A, FAM133B, FBXO28,
FIS1, FNBP1L, FRYL, FUCA1, FXR1, GADD45A, GFM1, GNA12, GON4L, GPATCH2, GPBP1, GUSB, H2AZ2, HIP1, HNRNPU, HSPA4L, INTS3, JAM2, KDM7A, KIFAP3, KLHDC9, MAGOH, MARCHF6, MIXL1, MRPL3,
MRPS22, NAF1, NDUFS5, NR5A2, NSG1, NUP133, OSBPL3, PBXIP1, PCGF3, PCNP, PFKL, PLEKHG5, PMPCB, PNPLA8, PODXL, POGLUT1, PPP1R35, PTGFRN, PYURF, RAD1, RAD17, RAD54L2, RBM5, RFC4, RFT1,
RPL32, RPS5, RPS8, RPSA, RPSA2, SCIN, SERINC2, SETD2, SF3B4, SH3BP2, SH3D19, SLC16A1, SLC25A26, SLC25A33, SNRPE, SPATA1, SRP72, STIL, STRIP1, STT3B, SUMF1, TFRC, THRAP3, TMEM267, TRNAU1AP,
UQCRC1, USP1, USP19, VPS8, WDR86, WDTC1, WWTR1, XPR1, YY1AP1, ZBTB17, ZBTB8B, ZKSCAN7, ZNF644, ZNF852

Gene list: PMC8390679-41467 2021 25186 MOESM5 ESM.xlsx-KDM5B-Unnamed 1 KDM5B
Study: PMC8390679
